Chronic diarrhea
Homo sapiens, Enrichr library DisGeNET

Set type: genes associated with a disease
Resource: https://www.disgenet.org

Genes (41):
IL21R HEXB SLC39A4 SAMD9 B2M IL2RG SAR1B WIPF1 ANTXR2 ERCC2 CR2 RAG1 MEN1 LIG4 PNLIP IKBKB RNF113A ATP7A IDUA PRNP IL21 BTK CHD7 PPP2R5D RAG2
LGALS1 SAA1 CASP8 SLC10A2 ADA WAS IL7R PKP1 NBN LRBA ETHE1 CLMP DCLRE1C RMRP IL2RA SLC5A1
